Disease: Ciliopathies
Species: Homo sapiens
Database: DisGeNET, all sources
UMLS: C4277690
Class: Congenital Abnormality

Score 0.3 or more (110):
OFD1, WDR19, KIF7, CEP290, TMEM67, RPGRIP1L, BBS2, DYNC2H1, NEK1, MKKS, IQCB1, AHI1, MKS1, CC2D2A, CPLANE1, ARL13B, NEK8, NPHP1, RPGR, SDCCAG8, ZNF423, NPHP3, WDR35, TTC21B, PKHD1,
CEP164, RPGRIP1, IFT80, XPNPEP3, LCA5, BBS1, BBS4, TULP1, UMOD, USH2A, TRIM32, CRB1, B9D1, INVS, BBS9, TMEM216, TMEM237, CCDC28B, TMEM231, TCTN2, GLIS2, BBS5, EVC2, CIBAR1, NPHP4,
ACVR2B, CFTR, CRX, NKX2-5, DNAH5, DNAH8, EVC, GDF1, GUCY2D, IMPDH1, KCNJ13, MYO7A, NODAL, PKD2, RPE65, SCNN1A, SCNN1B, SCNN1G, LEFTY2, TSC1, TSC2, CLRN1, VHL, ZIC3, DNAH11,
FOXH1, LRAT, NR1H4, USH1C, TOPORS, AIPL1, ATXN10, WHRN, WDPCP, TMEM138, CCDC40, DNAAF2, BBS7, SPATA7, CDH23, PCDH15, CRELD1, TCTN1, BBS10, B9D2, ADGRV1, ARL6, CEP41, IFT43, LRRC56,
TTC8, DNAAF1, USH1G, RDH12, BBS12, HYLS1, CCDC39, RD3, DNAAF3, PCARE

Score 0.1 to 0.3 (4):
- SCLT1 (sodium channel and clathrin linker 1)
- WDR11 (WD repeat domain 11)
- NEK4 (NIMA related kinase 4)
- IFT140 (intraflagellar transport 140)

Score below 0.1, mostly text-mined (127):
INPP5E KIAA0586 CEP120 IFT122 MAK PRKD1 ALMS1 IFT172 IFT52 DCDC2 TMEM107 CFAP410 CENPF FOXJ1 RHO STK11 TGFB1 CEP104 IFT27 CEP43 CILK1 C2CD3 TCTN3 DYNC2I1 ARMC9
POC1B CRB2 ACTB ACVR1 AGXT ATD ATR CCND1 BUB1B CETN2 CTNNB1 DAP E2F4 FGF8 FGFR3 DRC4 GLI1 GLI2 IGF1 JBS KIF11 KPNA3 MCM2 RAB8A NME3
NOTCH2 ORC1 PAFAH1B1 PAM PCM1 PCNT PCP4 PDE6D PIK3CA PIK3CB PIK3CD PIK3CG PKD1 PPT1 RAF1 RFX1 RFX3 RNASE3 CCL2 HNF1A TNF EZR IFT88 TRRAP IKBKG
CDK10 TNFSF14 UNC119 USP8 KIAA0753 CEP350 KIF14 B3GNT2 B4GAT1 WDR5 NINL RCOR1 ARL2BP POC1A CHTOP IFT54 SGSM3 IFT81 PIK3R4 IFT25 SUFU RAB23 IFT57 CEP55 CEP72
ADAMTS9 MICAL3 USP35 CPLANE2 TXNDC15 CSPP1 IFT56 BICC1 TEKT1 FAM161A USP38 CEP19 UCN2 IFT20 NEK9 CEP20 CIMAP3 DNAAF4 TAPT1 TBC1D32 SLC41A1 FAM149B1 MCIDAS ARL13A RAD21
NPHP3-ACAD11 LCA10
